Organism: Homo sapiens
Source: Enrichr library Rummagene signatures
Set type: gene sets mined from supplementary tables of open-access papers
Resource: https://rummagene.com/

Labelled down (1664):
XPNPEP3, TXNRD3, FOXK2, WDPCP, WAC, MVB12B, XRN2, ADPGK, CDC42, METTL6, DPP8, NCBP1, MRPS5, TDRD3, TAF4B, GLCE, SETD2, FAM114A2, ANKFY1, SHPRH, PLCE1, PARD3, RAB12, PRRX1, PHAX,
TEX2, CCNC, FBXL5, CEP162, DOCK3, TARS2, LYN, CYRIB, RGS12, MAPKAP1, ZMYND8, MTHFD1L, INTS8, MASTL, HDHD2, CNST, SUPV3L1, AFDN, NUP54, DSCC1, DNA2, RUVBL1, ANKHD1-EIF4EBP3, CDYL, COCH,
CASC3, PEX26, NUS1, CSNK1G3, TYW1B, SNX14, KLHDC10, ST3GAL5, MLLT10, ORC3, NUP107, NKIRAS2, RANBP2, MAP3K2, ERCC6L2, AASS, FAM185A, MGAT5, NAPEPLD, RFC1, SMAD1, ASH1L, PIGB, RBM4B, UBA2,
HELQ, CTBP1, MPHOSPH9, MCM7, NAIP, CHD6, PAIP2, DTWD2, LRPPRC, UMPS, AGO2, H3-3A, LPGAT1, ZNF277, UBXN7, CRPPA, DUS2, ARHGAP10, ANKRD11, ZNG1A, ZNF207, CTNNB1, ARHGEF26, RLF, RPRD1B,
HIPK1, FHIT, CDK13, FBXL20, PABPC1, DOT1L, OMA1, RPL14, ATPAF2, SMARCC1, COX8A, ARHGEF7, TTC13, VTI1B, NOLC1, CWF19L1, LMBR1, BZW2, UST, FBXW4, SRSF5, EEA1, PGGT1B, ZNF562, ZNF561,
FOXJ3, KDM4B, MTA3, CDC14B, PDE5A, ZC3H11B, HYCC1, NOP14, MED4, MYBL1, GLE1, TMEM181, DCAF10, TENT2, RXFP1, PCLAF, ZMYM4, FUNDC1, CCZ1B, TGIF2, PRRC1, NDUFV2, MDN1, RREB1, SCLT1,
MTCH2, STAU1, GABRB2, SEPTIN10, TSNAX, HPS5, ABHD17B, RAB28, SHQ1, WDSUB1, PUM1, EDEM2, SLC25A24, NEIL3, EIF2AK1, SEC22A, GRK4, ROBO1, RAB18, ADAM22, TRIT1, CASTOR2, PTER, TMEM71, CLK1,
SLTM, DDX6, ACVR2A, RPAP2, SLC39A10, VMP1, INTU, RIMS1, ZBTB35, MBOAT2, BMPR1A, TIMP1, GUSB, ZFX, RMND5A, ACBD6, EFR3A, SNX6, UXS1, DENND4A, GMPS, NKTR, SLK, TTL, CRAMP1,
ERI3, UGGT2, CDC14A, ARHGAP12, ZNF800, PDS5A, RBM39, LONP2, MTHFD2L, DDX17, CHD9, PDSS1, MRC2, MGA, BOLA2B, LATS1, SEC63, HTT, ARIH1, CDKAL1, ARL13B, MON2, DTNBP1, SLC2A13, INTS4,
STIL, ETF1, PLOD2, G3BP1, POM121, VAPB, GPBP1L1, ROCK2, BTBD7, CSE1L, GAS2, UHRF2, PTBP3, AARS1, ECT2, ARSG, GPBP1, NUP160, TLK1, ZNF532, GON4L, ZMYM1, PKNOX1, MIGA1, PGAM5,
RORA, WNT5B, BRAF, CCDC150, FAT1, RPL11, GAPVD1, NCOA3, MARK3, SLC35F5, ZNF267, CCNY, TM9SF3, SLC25A16, KLHL5, CREBBP, SLC25A32, UBE2H, AFF2, DARS2, MFSD8, SLC44A1, SEC24B, POLA1, TMEM165,
HDX, STX6, ATP5PO, ZNF148, BRIP1, UQCRH, EXO1, ZNF292, ZNF346, LRRC37B, FANCD2, AGGF1, HPRT1, ALDH3A2, SYNCRIP, GPHRB, LMNB1, UBE2D2, KIDINS220, SWT1, CCAR1, NBAS, AK6, DKC1, SGMS1,
BRD1, ZYG11A, KDM3B, MRPS12, NUP155, PEAK1, TRAPPC8, ADAMTS17, TNFRSF11A, MEMO1, ATP13A3, RHBDD1, SPECC1, BBS9, ZNG1F, RANBP17, RNGTT, FBXO9, RAPH1, GTF2H2, GLUD2, CSDE1, ZNG1B, LGALS1, AGAP1,
SH3RF1, FANCI, CNTNAP3B, PDE8A, HNRNPC, TDP1, TRAK2, RYR2, ATM, FARS2, NDFIP2, PGS1, SUPT20H, NAA25, TLE4, SATB2, BRCC3, CENPO, PMS2, ACVR1B, GARNL3, ADAMTS19, SUMF1, COLEC12, LRCH1,
CSPP1, WDR20, FNTA, RPS20, TRMU, SPAG9, ZNF394, SUPT16H, PDXK, PSPC1, RNF144A, KIF15, SLF2, HNRNPAB, PDAP1, ARID1B, FBXL13, WDR7, YARS1, PCSK6, CNOT1, RPS6KA3, FAM13B, PRKCE, TMED2,
WSB1, SELENOI, MTHFD1, ASB3, MYO1D, EXOC6B, ABHD6, ZNG1C, SUZ12, TANGO6, C8orf44-SGK3, MYCBP2, CHEK2, SYCP2L, HDGFL3, USP31, NADK2, CARMIL1, ZMIZ1, IRAK1BP1, MPZL1, TXNRD1, TULP4, FLVCR1, SETD3,
FNIP1, KCNK2, RIMKLB, ZNF236, CYP51A1, PIKFYVE, STK4, TJP1, RAB23, CRLF3, BCKDHB, PKN2, IPO5, ARHGEF12, NETO2, LAPTM4B, POLI, TOP1, AP1S3, LATS2, TMTC3, UPF2, LDHB, TASOR, TYW1,
HSPBAP1, NECTIN3, ZGRF1, BCAS3, RIMS2, HNRNPCL4, RUNX1T1, SLC38A1, PCCA, ZFAND4, ITGB3BP, ATXN2, PPP4R3A, SLC30A9, RERE, VPS13C, FBXL4, ULK4, KMT2C, GLG1, RPRD2, OXSR1, RPS15A, NPAT, ZC3H7A,
SCFD1, SLC9D1, DNAJC3, WDR37, FER, SYNJ1, AMD1, CCDC134, BOLA2, RSBN1L, CUL1, PHACTR4, RAB6A, ATG5, PCNX4, DDX50, PIGL, ZSWIM6, EXOSC10, KAT6B, TMEM138, BMPR2, EPRS1, LRCH3, CNTNAP3C,
WDHD1, SCAI, YWHAE, PPP6R2, RABGAP1, SUCLG2, GPR107, YY1AP1, ZDHHC21, CCDC125, NLN, RIC8B, ATXN10, HLCS, MAP3K5, SRP54, ELK4, CAB39, RAB3GAP1, USP45, HELLS, SDAD1, NSD3, NCOA1, MAP2K5,
SSH2, GOLGA4, SPEN, LRIG1, SOX6, INTS6L, METTL15P1, SAMD4A, ATF6, HSP90AA4P, PDIA3, RPS6KC1, NSD1, DCAF1, EIF4E3, SETDB2, YTHDF1, ACTR2, PPFIA1, ANAPC1, PRKG1, GPHRA, TTBK2, PTPRG, SGK3,
ATP9A, VPS13D, EIF4A2, ZNF608, GSPT1, RBM33, NALF1, ZBTB44, PPIG, L2HGDH, PTPN13, SLC7A6, MCM6, MOB1B, GFPT1, SP3, ANKRD12, ETFA, CPSF6, CHRNA5, MANBA, MTRF1, SLC37A3, PBX3, DMXL1,
SNX29, KIF16B, RAB11FIP1, PPP5C, TBP, RFC5, MAP2K4, ESYT2, NRDC, LDLRAD4, ELP3, LARP1B, RNF168, CECR2, FAM168B, CAMLG, ZNF841, HIBADH, CAPZA1, SLC26A7, PDPK1, ABR, FREM2, TAX1BP1, TPTE2,
FKBP5, MBTD1, GTF2I, TBCD, TMEFF1, DROSHA, PTPRM, PRKRIP1, RBM34, PRKAR1B, USP32, TRAFD1, TRIP12, ERBIN, GLCCI1, CCZ1, METAP1, HNRNPA1L2, SMARCA5, AFF3, REV3L, PPM1A, UBR3, ZCCHC7, COG2,
PRB2, FAM120A, ZNF536, NUP42, UBAP2, STX17, L3MBTL4, ITCH, USP34, GRK3, RFWD3, TMEM87A, UBXN2A, STAC, HAUS6, KANSL1, P2RX1, HIF1A, SMC3, KIF14, NFATC3, TBC1D4, TRAIP, PHF7, ESCO1,
METTL15, BIRC6, MSH4, POLR3A, WARS1, ZFR, GLIS2, TSEN2, PLEKHA1, SLC39A8, KTN1, CEP85, NEK4, PARN, DENND5B, PMPCB, LAS1L, IFNGR2, CDC25A, PNN, MRPL30, SQLE, ABHD18, BUB1B, SKIL,
PITPNB, PAPPA, MED12L, PDE10A, CELF1, CANT1, AKT3, PDPK2P, CSNK1G1, SLC25A26, ATP2A3, EYA1, CENPH, KIF3B, UBE3A, DLG1, NEK9, ERGIC1, BCL2L13, FANCL, CCNT2, ETNK1, CASTOR3P, REPS1, CCL24,
UTRN, TCTN1, VRK2, CD2AP, ACACA, DICER1, RASA1, ZC3H12C, STT3B, AURKA, AKAP10, SPPL2A, TMEM65, TOGARAM1, TTC39C, DAZAP1, HOMER1, MSH3, CRIP1, SIPA1L2, RPA1, DHX29, MTRES1, BUB1, LRRC37A3,
PHLPP2, ATXN7, ACTR3B, SPIDR, LARGE1, SRGAP2, GGNBP2, STRN3, RUFY1, ZNF280C, AKIRIN1, PTPN2, PPIL4, SEL1L3, POLQ, SMG1, POC1B, TBCK, KCNQ5, VWA8, MAP4K5, METTL8, BTBD10, DOCK1, ANKRD13C,
HBS1L, DNAH14, FANCB, EXOSC1, SMN1, ACSL3, SLAIN2, RNF13, DAGLB, DYM, B3GALNT2, PCNX1, PTEN, PDCD6IP, PHF8, CUL2, EIF4G3, PRIMPOL, USP6, CLSTN3, MT-ND5, TUBGCP3, NMRAL1, FAM135A, EEF1AKMT1,
RBM26, BABAM1, URB1, PRB3, PPP6R3, CUL3, RRP36, CCDC77, MCCC2, ACTR10, DENND1B, ZFAT, STAU2, SCD, SCAF8, CLASP2, SPATA7, RPS4X, ZNF521, IFT38, URI1, LRP6, TMEM39B, DENND5A, RYK,
MORC3, CASK, PIK3C2A, TMCC1, PLEKHH2, PSME4, UNG, SOBP, ASAP1, MYH9, USP33, H1-2, GPR75-ASB3, CEP350, POFUT3, HNRNPM, SLC8A1, KLHL24, TMEM164, SNX27, LRBA, PUS7, PRB4, KNTC1, DMC1,
ZMYM5, STK33, EPS15, ZNF362, PCM1, SETBP1, SFXN1, PRKD1, FAM169A, MAPK9, NSUN2, COP1, MINDY3, MID2, CDCA7, VPS50, TMEM67, FBXW11, CPSF2, RAB6D, RBM41, PLEKHM3, BAZ1B, DCTD, ENAH,
DNAJB6, TSPO, ANKIB1, ZNF827, ORC5, PHC3, GOLGA3, HAUS4, GGA3, OBSCN, KLHL2, CDC25C, NUP85, PRDM4, BBX, DPY19L1, CREB1, USP25, POM121B, ELOVL5, PTGES3, TUBA1C, CCDC66, RAB5C, STT3A,
BUD23, RFC2, TPTE, USP10, HEATR5B, PSME3IP1, RPL27A, SNRNP48, PTBP2, KDM1A, NUSAP1, DIPK2A, DAP3, AUTS2, GAB3, SPECC1L, HIPK2, STK3, GABPB1, ECPAS, MYO9A, YTHDF2, TRAPPC9, MAP3K4, CHD7,
DEK, PLCL2, CEP72, UCHL3, PRKAA1, OAT, GSK3B, RAD23B, KDM4C, FXR1, ACVR1, SRPK1, MYO19, TTC28, DENND6A, JPH1, RPL36, SMAD5, PIK3C2B, PUM3, DDX21, DCP2, MOB4, SYK, TRPM7,
PPP3CA, MYH10, DYRK1A, ATAD2B, LPAR3, PTP4A2, MYO10, NAXD, XPR1, LCLAT1, RNF19B, NAA16, FSD1L, BRCA1, MAN1A2, GPATCH2L, UBE3C, SHTN1, KLHL8, MNAT1, AEBP2, RPE, ATG4C, RACGAP1, SLC45A4,
MIMS1, FAM53B, ILKAP, IREB2, NUDCD3, PPIA, HNRNPH3, CDC14C, VEZT, TTLL5, GRAMD4, ZFYVE9, WDR43, MTREX, NPRL3, EIF4B, TMEM128, ME2, PRDM5, COX5A, ATAD5, PITPNA, UBE2I, ACOT8, UBP1,
SCFD2, SPRED2, TUT4, NIPBL, HNRNPCL1, TRA2B, SS18, CCDC62, RBM5, SYNGR2, UBR5, SEC11A, INPP5D, SMOC1, EHMT1, JARID2, ZRANB3, PHIP, MRPL3, CCDC14, VPS36, CAMSAP1, SPG11, POLR3G, HERC4,
VPS53, CHD1L, FLNA, HSPA4, SPATS2, SLMAP, TNRC6B, HMG20A, ZNF670, CDYL2, UTP18, PSMB1, CCNT1, GPR137B, ARMH3, PABPN1, ARHGAP11A, VPS13B, EML6, PCCB, CCSER1, FKBP3, PABPC3, ASPH, HNRNPU,
DDX10, UBE2Q2, TPST1, NCAPG, SEC31A, DHTKD1, TMEM38B, ACER2, ADGRV1, SUV39H2, TAF15, PUM2, EIF3H, ELMOD3, FTO, CWF19L2, EIF3E, HP1BP3, MED13L, MRPL22, TEX10, ADGRB3, LSM14A, AGFG1, TBX18,
PRRC2A, UBE4B, NRXN1, IPO11, XPO6, ZZEF1, GPLD1, MCM8, AS3MT, GOSR1, THOC2, ORC2, GRB14, MCM4, CCDC18, PHYKPL, SUN1, IGF2BP1, RRN3P2, RNF169, EML5, PELI2, TLK2, RAPGEF2, STAMBP,
SLC38A2, FARP2, RMDN3, JADE3, NCKAP1, RBM4, LARP4B, EBF3, AGTPBP1, CNOT10, PRH2, PRSS12, ZNF512, EPB41, NAB1, PRKD3, LARP1, CCDC15, LUC7L3, KRIT1, PSMD1, ANKRD17, IMMP1L, PPP1R13B, PRH1,
HSPA9, RBL2, CCT2, SNX5, SETD7, LCK, PCNT, POC5, TBC1D23, OGA, CEPT1, RSL1D1, SMURF2, PAK1, AP4E1, CACUL1, CEP43, KIAA0319, TBCEL, MAPK8, DNAJC2, AZIN1, RABEP1, ATR, HIPK3,
RSRC1, PPP1R21, GAN, PCMT1, MTPN, APP, HERC1, RNF149, SKA3, ADAM17, BARD1, ATXN1, CEP192, EIF2S3, PGAP1, ASXL1, TC2N, KNOP1, TOPBP1, SHOC2, ASPHD1, ZNF609, TNIK, POM121C, PLEKHA5,
PKP4, ARHGAP26, DNAJC16, RPEL1, STAG1, EMILIN2, USP48, GART, CEP57L1, HSPB6, DENND4C, PRELID2, RHOBTB3, PTPN4, INTS2, PSMD14, MSANTD3-TMEFF1, PALB2, FOCAD, CEP70, INTS7, DNMT1, RRN3, PHF20, MATR3,
AFF4, RARS1, LRMDA, GCN1, PARP8, GNB4, ZRANB1, ELF1, CCDC47, MDM2, MCM10, TMEM135, HAT1, TMTC4, XRCC5, SNX25, PTK2, BCLAF1, WDR26, NPM1, NSF, RAD51C, CCNB1, ARAP2, PARG,
CDKL3, RALGAPA1, NUP133, UBB, SPICE1, BANP, MND1, ZDHHC20, POPDC1, TMEM131L, AFF1, DNMBP, PSME3, CCDC126, HNRNPA1L3, TBC1D31, ACOXL, TNPO1, DIS3L, CLSPN, BRWD1, ZZZ3, FASTKD1, CLIP1, FAM193A,
FBXL3, BLMH, SENP1, RAVER2, SIRT5, PLEKHB2, EIF2S2, NF1, SRBD1, RCL1, ATG2B, BFAR, KHDRBS3, OGT, TIMMDC1, USP3, PRRC2B, IARS2, EXOC2, HNRNPA2B1, MTDH, KPNB1, RNASEH2B, EMB, NEMP1,
IQCK, TBPL1, HNRNPA1, PDIA6, TXNDC16, TIMM23B, SMAD2, SFT2D2, BICRAL, PRPSAP2, EDC3, SAR1A, GCSH, CLOCK, FAM199X, LYPLAL1, MID1, CARHSP1, OTUD4, SNX13, EML2, TIMM23, SFMBT2, GOLIM4, SLC16A10,
TXLNG, ROR2, LRRC37A2, TRAPPC11, SNRK, HECTD1, TTC27, USP46, SORT1, FNDC3A, FBXO7, ADSL, JMJD1C, CTCF, SLAIN1, HEATR5A, NEK1, SEC62, NDUFS1, EHBP1, CCDC138, ZBTB8A, BIVM, AFG3L2, ASH2L,
ATP6V0A1, SNX29P2, FAT3, ZMYM2, NUP214, IBTK, BRAP, UBA52, PANK3, GLUD1, KMT2E, LRP11, KDM5A, HSF2BP, ZFAND6, CANX, ATE1, PHKB, WAPL, SLC33A1, TMLHE, TICRR, MKLN1, INO80, ADGRL2,
CPLANE1, SRRM2, THSD1, EXOC6, TVP23C-CDRT4, BACE2, KIAA0319L, UQCRHL, FAM216A, OBI1, ADD3, ZWILCH, PDLIM5, PRIM1, RAB7A, HSP90AA1, PEX3, SLC20A2, GTF2H2C_2, TRRAP, PRB1, TTC19, USPL1, GDI2, ST7L,
CENPP, POLE2, METTL25, EMC2, TVP23C, RC3H2, EPG5, GGPS1, VPS35L, ATP5F1C, CCNYL1, NR3C2, ARIH2, FAM228B, NR3C1, PRKCB, GFM2, HOOK3, FGFR2, ST3GAL6, KATNBL1, TNPO3, PDHX, MAP3K1, NUP153,
HACE1, METTL3, SENP6, DCUN1D4, AHCTF1, TBC1D14, FAF1, PDE3B, KIF5B, PPM1D, RAPGEF5, TVP23B, CCNYL2, TBCE, RPRD1A, ATXN7L1, C2CD5, GRIP1, CARS2, DYNC2H1, GALNT17, ABHD12, CACNA2D1, CCT3, FBXL17,
TMEM116, ELF2, CDC27, USP9X, RHOT1, GALK2, DHX33, NCOR1, EIF3B, CEP85L, XPO1, HSDL2, NUP98, HMGCS1, TIAM1, STRBP, RAB6C, NOL10, ZNF266, PSD3, TRAPPC6B, RHEB, MESD, CDC40, TAF1B,
CTPS1, NAPG, EPN2, CHD2, EVI5, IARS1, CEP57, RICTOR, PKD2, MTMR3, SLC17A5, TCP1, LARP4, SCYL2, AQR, RNPS1, PLPP1, HUWE1, ODR4, CPNE1, ATP8A1, RSF1, CDC42BPA, MTR, ATP2A2,
RAD18, DZIP1, DDI2, TFDP2, KIF4B, APPL1, NOP58, APLF, TASP1, NNT, CCDC91, NSD2, TMEM245, TRHDE, ANAPC7, SLC30A7, MTG1, SPRED1, TRPC1, SCAMP1, CBR4, GTF2H2C, SCMH1, CENPI, TBC1D8,
CNTRL, NAP1L4, ATRNL1, RPTOR, CCT4, PRDM2, CLIP4, CCNB1IP1, HMGCR, UTP6, ANKRD28, GINM1, OXNAD1, ZKSCAN1, POT1, TCFL5, PAPOLA, RBM6, WDR59, ANO5, PPP1R12B, CAAP1, SERGEF, CASP8AP2, PPP2R1B,
RPS6KA5, NDUFA10, CREB5, WDR48, HECTD2, EFCAB6, ZNF836, PRMT9, RANBP9, DTNA, TRAP1, SMN2, POLA2, ALG8, RPL5, MIB1, AP1S1, TM7SF3, CNOT6, MAP3K15, SNX1, NAA15, KPNA1, SEPSECS, CNTNAP3,
KDM7A, DUSP16, YBX3, HSPG2, CAPRIN1, NUP205, FIP1L1, CLNS1A, NPEPPS, SKP1, ANK3, TBC1D32, EIF2B3, SUSD1, AAGAB, NR1D2, WDR12, NRF1, DENND1A, RAPGEF6, BAZ1A, ARHGAP35, BACH1, UQCRC2, PICALM,
TOP3A, PIAS1, EIF2AK2, MTX2, STK39, TMEM209, ANKRA2, NPHP3, LPAR1, MAT2A, ATP6V1A, ZNF638, RPS6KA6, PPP1R12A, PRKACB, HERPUD2, PPHLN1, RB1CC1, IGF1R, ATAD1, HMGA2, PRRG1, EML4, DUSP22, ATP2C1,
LIG3, SRGN, TUBGCP4, ASCC3, TUBGCP5, MITD1, SF3B3, THADA, SDHC, IQGAP1, ZCCHC2, ZNG1E, FBXO25, MCM3, DERL1, RANBP1, GPD2, UBQLN1, N4BP2L2, ZMYND11, ARFGEF2, CFLAR, ARHGEF9, GLYR1, CDK5RAP2,
SATB1, REL, B4GALT6, TMEM161B, PAN3, TADA2A, NFXL1, DGKE, AHSA1, TENM3, UBN2, PDE4B, BCL7A, VRK1, PMS1, NHLRC2, PLEKHM1, XPO5, PNISR, UCHL5, R3HDM1, GPN3, ZC3H11A, ARMC1, RAB3IP,
NANS, EPB41L5, MIPOL1, EPHA3, TNKS2, GRB10, TLR5, FMN2, SACM1L, ANKHD1, ALDH1A2, SPG21, H3-5, SEC61A1, WDR33, PCNX2, DISC1, UBE2G1, SMIM8, SLC41A2, DLAT, S100PBP, PALS1, STYX, ATP23,
LIFR, GIGYF2, MAGOH, CEP128, ATG3, CHST15, CCNYL3, TRPV1, CRCP, CDK14, HNRNPCL2, PAPOLG, TNRC6A, GREB1L, KIF4A, TMPO, TUSC3, IPO7, UBE3D, EIF2S3B, RBBP4, TMEM41B, CARNMT1, MED1, PAFAH1B2,
BPTF, KANSL1L, MSH2, RAD51B, RSRP1, TBC1D12, PRDM11, SLC10A7, TACC1, LRRC37A, TMTC1, DCAF6, TAOK1, COPG2

Gene set: PMC9382745-13048 2022 1014 MOESM1 ESM.xlsx-down SKOV3-3D-SP Vs SKOV3-C-Unnamed 14
Study: PMC9382745
